Organism: Homo sapiens
Source: miEAA, HMDD precursor

microRNAs (246):
hsa-mir-451a, hsa-mir-197, hsa-mir-130a, hsa-let-7b, hsa-mir-30d, hsa-mir-139, hsa-mir-339, hsa-mir-19a, hsa-mir-26a-2, hsa-mir-20b, hsa-mir-10a, hsa-mir-144, hsa-mir-135b, hsa-mir-708, hsa-mir-378e, hsa-mir-31, hsa-mir-200c, hsa-mir-133a-1, hsa-mir-616, hsa-mir-491, hsa-mir-133a-2, hsa-mir-221, hsa-mir-146b, hsa-mir-208a, hsa-mir-513c,
hsa-mir-486-1, hsa-mir-503, hsa-mir-153-2, hsa-mir-765, hsa-mir-613, hsa-mir-127, hsa-mir-98, hsa-mir-378a, hsa-mir-193b, hsa-mir-371a, hsa-mir-222, hsa-mir-299, hsa-mir-125b-2, hsa-mir-200a, hsa-mir-499a, hsa-mir-582, hsa-mir-377, hsa-mir-193a, hsa-mir-22, hsa-mir-541, hsa-mir-150, hsa-mir-154, hsa-mir-376b, hsa-mir-493, hsa-mir-185,
hsa-mir-107, hsa-mir-488, hsa-mir-647, hsa-mir-26a-1, hsa-mir-940, hsa-mir-3176, hsa-mir-148a, hsa-mir-425, hsa-mir-21, hsa-mir-335, hsa-mir-323a, hsa-mir-196b, hsa-mir-302a, hsa-mir-574, hsa-mir-3654, hsa-mir-1296, hsa-mir-125b-1, hsa-mir-15a, hsa-mir-324, hsa-mir-630, hsa-mir-99a, hsa-mir-494, hsa-mir-519c, hsa-mir-188, hsa-mir-487b,
hsa-mir-187, hsa-mir-29b-2, hsa-mir-133b, hsa-mir-218-1, hsa-mir-370, hsa-mir-223, hsa-mir-424, hsa-mir-378c, hsa-mir-141, hsa-mir-149, hsa-mir-124-2, hsa-mir-106a, hsa-mir-124-3, hsa-mir-376c, hsa-mir-143, hsa-mir-24-1, hsa-mir-151b, hsa-mir-19b-1, hsa-mir-199a-2, hsa-mir-618, hsa-mir-521-2, hsa-mir-93, hsa-mir-196a-2, hsa-mir-25, hsa-mir-210,
hsa-mir-18a, hsa-mir-675, hsa-mir-95, hsa-mir-30c-2, hsa-mir-191, hsa-mir-5004, hsa-mir-409, hsa-mir-204, hsa-mir-15b, hsa-mir-30a, hsa-mir-200b, hsa-mir-26b, hsa-mir-194-1, hsa-mir-205, hsa-mir-23b, hsa-mir-101-1, hsa-mir-648, hsa-mir-100, hsa-mir-190a, hsa-mir-1-2, hsa-mir-153-1, hsa-let-7g, hsa-mir-342, hsa-mir-4516, hsa-mir-106b,
hsa-mir-1290, hsa-mir-155, hsa-mir-132, hsa-mir-1256, hsa-mir-92a-1, hsa-mir-521-1, hsa-mir-195, hsa-mir-520c, hsa-mir-16-2, hsa-mir-4319, hsa-mir-1-1, hsa-mir-146a, hsa-mir-888, hsa-mir-484, hsa-mir-485, hsa-mir-198, hsa-mir-378g, hsa-mir-373, hsa-mir-203a, hsa-mir-378b, hsa-mir-320a, hsa-mir-212, hsa-mir-20a, hsa-mir-16-1, hsa-mir-181a-2,
hsa-let-7c, hsa-mir-152, hsa-mir-497, hsa-mir-122, hsa-mir-32, hsa-mir-29b-1, hsa-mir-631, hsa-mir-654, hsa-mir-130b, hsa-mir-542, hsa-mir-29c, hsa-mir-34b, hsa-mir-452, hsa-mir-27a, hsa-mir-520b, hsa-mir-381, hsa-mir-1227, hsa-mir-92a-2, hsa-mir-145, hsa-mir-378i, hsa-mir-30c-1, hsa-mir-23c, hsa-mir-629, hsa-mir-628, hsa-mir-181d,
hsa-mir-495, hsa-mir-181b-1, hsa-mir-34a, hsa-mir-942, hsa-mir-29a, hsa-mir-23a, hsa-mir-124-1, hsa-mir-572, hsa-mir-126, hsa-mir-1260b, hsa-mir-606, hsa-mir-301b, hsa-mir-3162, hsa-mir-194-2, hsa-mir-429, hsa-mir-433, hsa-mir-449a, hsa-mir-885, hsa-mir-331, hsa-mir-151a, hsa-mir-579, hsa-mir-99b, hsa-mir-642b, hsa-mir-642a, hsa-mir-601,
hsa-mir-181c, hsa-mir-483, hsa-let-7a-5p, hsa-mir-301a, hsa-mir-192, hsa-mir-449b, hsa-mir-199a-1, hsa-mir-340, hsa-mir-543, hsa-mir-296, hsa-mir-1260a, hsa-mir-214, hsa-mir-378h, hsa-mir-182, hsa-mir-663a, hsa-mir-4723, hsa-mir-652, hsa-mir-375, hsa-mir-378d-2, hsa-let-7a-1, hsa-mir-134, hsa-let-7d, hsa-mir-378d-1, hsa-mir-345, hsa-mir-1207,
hsa-mir-376a-1, hsa-mir-650, hsa-mir-96, hsa-mir-17, hsa-mir-517a, hsa-mir-3915, hsa-mir-502, hsa-mir-183, hsa-mir-330, hsa-mir-519d, hsa-mir-361, hsa-mir-378f, hsa-mir-101-2, hsa-mir-206, hsa-mir-4295, hsa-mir-1301, hsa-mir-224, hsa-mir-1247, hsa-mir-34c, hsa-mir-27b, hsa-mir-1825

microRNA set: Prostate Neoplasms
